Organism: Mus musculus
Source: miEAA, GO Annotations indirect mature

microRNAs (413):
mmu-miR-22-3p, mmu-miR-342-3p, mmu-miR-129-1-3p, mmu-miR-149-5p, mmu-miR-143-3p, mmu-miR-451a, mmu-miR-9-5p, mmu-miR-802-5p, mmu-miR-7214-5p, mmu-miR-326-3p, mmu-miR-122-5p, mmu-miR-130a-3p, mmu-miR-1199-5p, mmu-miR-539-3p, mmu-miR-322-5p, mmu-miR-466l-3p, mmu-miR-30d-5p, mmu-miR-217-5p, mmu-miR-133a-3p, mmu-miR-742-3p, mmu-miR-3090-3p, mmu-miR-5123, mmu-miR-1903, mmu-miR-1943-5p, mmu-miR-376b-3p,
mmu-miR-3069-3p, mmu-miR-3961, mmu-miR-339-5p, mmu-miR-3087-3p, mmu-miR-494-3p, mmu-miR-452-3p, mmu-miR-218-5p, mmu-miR-1187, mmu-miR-466e-3p, mmu-miR-1971, mmu-miR-137-3p, mmu-miR-24-3p, mmu-miR-3110-5p, mmu-miR-1933-3p, mmu-miR-125a-5p, mmu-miR-3088-3p, mmu-miR-3474, mmu-miR-140-5p, mmu-miR-3105-3p, mmu-miR-669c-3p, mmu-miR-203-3p, mmu-miR-20b-5p, mmu-miR-377-3p, mmu-miR-541-5p, mmu-miR-3090-5p,
mmu-miR-490-3p, mmu-miR-181c-5p, mmu-miR-106a-5p, mmu-miR-680, mmu-miR-124-5p, mmu-miR-3057-3p, mmu-miR-1960, mmu-miR-1a-3p, mmu-miR-761, mmu-miR-714, mmu-miR-146a-3p, mmu-miR-297c-5p, mmu-miR-669f-3p, mmu-let-7d-5p, mmu-miR-10b-5p, mmu-miR-467f, mmu-miR-302a-3p, mmu-miR-466h-5p, mmu-miR-145a-5p, mmu-miR-466n-3p, mmu-miR-7013-3p, mmu-miR-615-5p, mmu-miR-3082-3p, mmu-miR-335-3p, mmu-miR-3473c,
mmu-miR-669j, mmu-miR-200b-3p, mmu-miR-3108-5p, mmu-miR-3470b, mmu-miR-466j, mmu-miR-291b-3p, mmu-miR-374b-5p, mmu-miR-363-3p, mmu-miR-1952, mmu-miR-543-3p, mmu-miR-203-5p, mmu-miR-369-3p, mmu-miR-410-5p, mmu-miR-365-3p, mmu-miR-669o-3p, mmu-let-7g-5p, mmu-miR-29c-3p, mmu-miR-186-5p, mmu-miR-297b-3p, mmu-miR-706, mmu-miR-294-3p, mmu-miR-1191a, mmu-miR-5113, mmu-miR-675-3p, mmu-miR-17-3p,
mmu-miR-141-3p, mmu-miR-3065-5p, mmu-miR-216a-5p, mmu-miR-19b-3p, mmu-miR-3475-3p, mmu-miR-3064-5p, mmu-miR-214-3p, mmu-miR-362-3p, mmu-miR-1929-5p, mmu-miR-344e-3p, mmu-miR-466f-3p, mmu-miR-3100-5p, mmu-miR-539-5p, mmu-miR-5127, mmu-miR-466c-3p, mmu-miR-27a-3p, mmu-miR-343, mmu-miR-466l-5p, mmu-miR-193b-3p, mmu-miR-503-5p, mmu-miR-5101, mmu-miR-546, mmu-miR-30a-5p, mmu-miR-380-3p, mmu-miR-101b-3p,
mmu-miR-455-3p, mmu-let-7c-5p, mmu-miR-378a-3p, mmu-miR-18a-5p, mmu-miR-425-5p, mmu-miR-107-3p, mmu-miR-302d-3p, mmu-miR-3074-2-3p, mmu-miR-1948-3p, mmu-miR-3085-3p, mmu-miR-202-5p, mmu-miR-466e-5p, mmu-miR-17-5p, mmu-miR-139-5p, mmu-miR-129-2-3p, mmu-miR-509-5p, mmu-miR-504-5p, mmu-miR-465c-5p, mmu-miR-493-3p, mmu-miR-296-5p, mmu-miR-210-3p, mmu-miR-29b-1-5p, mmu-miR-1958, mmu-miR-3572-3p, mmu-miR-3076-5p,
mmu-miR-10a-5p, mmu-miR-495-3p, mmu-miR-135a-2-3p, mmu-miR-1897-5p, mmu-miR-23a-5p, mmu-miR-29a-3p, mmu-miR-380-5p, mmu-miR-152-3p, mmu-miR-5098, mmu-miR-7026-3p, mmu-miR-466b-3p, mmu-miR-883a-5p, mmu-miR-466d-3p, mmu-miR-673-5p, mmu-miR-433-3p, mmu-miR-1264-3p, mmu-miR-204-5p, mmu-miR-501-5p, mmu-miR-142a-3p, mmu-miR-374c-5p, mmu-miR-5130, mmu-miR-687, mmu-miR-1962, mmu-miR-3082-5p, mmu-miR-2861,
mmu-miR-3470a, mmu-miR-378b, mmu-miR-3098-3p, mmu-miR-466i-5p, mmu-miR-130b-3p, mmu-miR-148a-3p, mmu-miR-410-3p, mmu-miR-344d-3p, mmu-miR-486a-5p, mmu-miR-34b-5p, mmu-miR-30b-5p, mmu-miR-466p-3p, mmu-miR-219a-5p, mmu-miR-450b-3p, mmu-miR-340-5p, mmu-miR-1961, mmu-miR-3113-5p, mmu-miR-346-5p, mmu-let-7a-5p, mmu-miR-381-3p, mmu-miR-3095-5p, mmu-miR-499-5p, mmu-miR-669h-3p, mmu-miR-669b-5p, mmu-miR-329-5p,
mmu-miR-466a-3p, mmu-miR-466f-5p, mmu-miR-582-5p, mmu-miR-324-3p, mmu-miR-375-3p, mmu-miR-138-5p, mmu-miR-148b-3p, mmu-miR-486b-5p, mmu-miR-690, mmu-miR-338-5p, mmu-miR-295-3p, mmu-miR-26a-5p, mmu-miR-291a-3p, mmu-miR-24-1-5p, mmu-miR-429-3p, mmu-miR-3102-3p, mmu-miR-466m-5p, mmu-miR-5114, mmu-miR-126a-5p, mmu-miR-455-5p, mmu-miR-1188-5p, mmu-miR-1934-5p, mmu-miR-344g-3p, mmu-miR-713, mmu-miR-221-3p,
mmu-let-7e-5p, mmu-miR-128-3p, mmu-miR-1912-3p, mmu-miR-5133, mmu-miR-350-3p, mmu-miR-125b-5p, mmu-miR-146b-5p, mmu-miR-129-5p, mmu-miR-324-5p, mmu-miR-136-5p, mmu-miR-155-5p, mmu-miR-758-3p, mmu-miR-7a-5p, mmu-miR-1190, mmu-miR-875-5p, mmu-miR-3101-5p, mmu-miR-15a-5p, mmu-miR-124-3p, mmu-miR-296-3p, mmu-miR-297b-5p, mmu-miR-144-3p, mmu-miR-694, mmu-miR-190a-5p, mmu-miR-669a-3-3p, mmu-miR-208b-3p,
mmu-miR-872-5p, mmu-miR-759, mmu-miR-709, mmu-miR-466f, mmu-miR-466i-3p, mmu-miR-323-5p, mmu-miR-3970, mmu-miR-22-5p, mmu-miR-3095-3p, mmu-miR-7b-5p, mmu-miR-434-3p, mmu-miR-26b-5p, mmu-miR-384-3p, mmu-miR-712-5p, mmu-miR-540-3p, mmu-miR-466d-5p, mmu-miR-344b-3p, mmu-miR-466m-3p, mmu-miR-466a-5p, mmu-miR-568, mmu-miR-1195, mmu-miR-511-3p, mmu-let-7f-5p, mmu-miR-7234-5p, mmu-miR-669d-5p,
mmu-miR-3074-1-3p, mmu-miR-150-5p, mmu-miR-23a-3p, mmu-miR-146a-5p, mmu-miR-34a-3p, mmu-miR-3103-3p, mmu-miR-16-5p, mmu-miR-140-3p, mmu-miR-5110, mmu-miR-3473a, mmu-miR-873a-5p, mmu-miR-346-3p, mmu-miR-338-3p, mmu-miR-3473d, mmu-miR-301b-3p, mmu-miR-195a-5p, mmu-miR-298-5p, mmu-miR-669a-3p, mmu-miR-696, mmu-miR-7008-3p, mmu-miR-466n-5p, mmu-miR-1906, mmu-miR-5099, mmu-miR-674-5p, mmu-miR-2136,
mmu-miR-96-3p, mmu-miR-672-5p, mmu-miR-669i, mmu-miR-664-3p, mmu-miR-34a-5p, mmu-miR-342-5p, mmu-miR-351-5p, mmu-miR-30e-5p, mmu-miR-653-5p, mmu-miR-453, mmu-miR-29b-3p, mmu-miR-92a-3p, mmu-miR-466k, mmu-miR-344f-5p, mmu-miR-879-5p, mmu-miR-134-5p, mmu-let-7b-5p, mmu-miR-132-3p, mmu-miR-223-3p, mmu-miR-302b-3p, mmu-miR-93-5p, mmu-miR-106b-5p, mmu-miR-384-5p, mmu-miR-431-5p, mmu-miR-31-5p,
mmu-miR-5125, mmu-miR-188-5p, mmu-miR-29b-2-5p, mmu-miR-669e-5p, mmu-miR-3105-5p, mmu-miR-1192, mmu-miR-21a-5p, mmu-miR-329-3p, mmu-miR-669m-3p, mmu-miR-207, mmu-miR-181d-5p, mmu-miR-465a-5p, mmu-miR-449a-5p, mmu-miR-208a-5p, mmu-miR-882, mmu-miR-484, mmu-miR-465b-5p, mmu-miR-222-3p, mmu-miR-497b, mmu-miR-669k-3p, mmu-miR-1896, mmu-miR-196a-5p, mmu-miR-1981-5p, mmu-miR-297a-5p, mmu-miR-30c-5p,
mmu-miR-199a-5p, mmu-miR-200a-3p, mmu-miR-1198-5p, mmu-miR-497a-5p, mmu-miR-370-3p, mmu-miR-27b-3p, mmu-miR-677-5p, mmu-miR-448-3p, mmu-miR-684, mmu-miR-15b-5p, mmu-miR-3097-3p, mmu-miR-105, mmu-miR-20a-5p, mmu-miR-182-5p, mmu-miR-34c-5p, mmu-miR-1b-5p, mmu-miR-98-5p, mmu-miR-205-5p, mmu-miR-126a-3p, mmu-miR-717, mmu-miR-466p-5p, mmu-miR-1953, mmu-miR-3060-3p, mmu-miR-466g, mmu-miR-485-5p,
mmu-miR-491-5p, mmu-miR-26a-1-3p, mmu-miR-590-3p, mmu-miR-669m-5p, mmu-miR-760-3p, mmu-miR-467g, mmu-miR-1968-5p, mmu-miR-3089-5p, mmu-let-7i-5p, mmu-miR-1907, mmu-miR-206-3p, mmu-miR-101a-3p, mmu-miR-466q, mmu-miR-181b-5p, mmu-miR-337-3p, mmu-miR-24-2-5p, mmu-miR-6902-3p, mmu-miR-470-5p, mmu-miR-466o-3p, mmu-miR-698-3p, mmu-miR-153-3p, mmu-miR-33-5p, mmu-miR-19a-3p, mmu-miR-3066-5p, mmu-miR-200c-3p,
mmu-miR-301a-3p, mmu-miR-23b-3p, mmu-miR-692, mmu-miR-3061-3p, mmu-miR-199a-3p, mmu-miR-208a-3p, mmu-miR-1904, mmu-miR-202-3p, mmu-miR-211-5p, mmu-miR-362-5p, mmu-miR-185-5p, mmu-miR-181a-5p, mmu-miR-741-3p

microRNA set: positive regulation of cell population proliferation (GO:0008284)
